Organism: Mus musculus
Source: MSigDB 2026.2.Mm, GO molecular function

Members (76):
- Srp54c (signal recognition particle 54C)
- Rab18 (RAB18, member RAS oncogene family)
- Kras (Kras proto-oncogene, GTPase)
- Rasl2-9 (RAS-like, family 2, locus 9)
- Prps1 (phosphoribosyl pyrophosphate synthetase 1)
- Rab17 (RAB17, member RAS oncogene family)
- Ralb (Ras like proto-oncogene B)
- Rab31 (RAB31, member RAS oncogene family)
- Rhot2 (ras homolog family member T2)
- Rab21 (RAB21, member RAS oncogene family)
- Gnai3 (G protein subunit alpha i3)
- Rab5a (RAB5A, member RAS oncogene family)
- Gbp2b (guanylate binding protein 2b)
- Rragc (Ras-related GTP binding C)
- Rab27a (RAB27A, member RAS oncogene family)
- Arl8b (ADP-ribosylation factor-like 8B)
- Arl3 (ADP-ribosylation factor-like 3)
- Rab5b (RAB5B, member RAS oncogene family)
- Hras (Hras proto-oncogene, GTPase)
- Nme2 (NME/NM23 nucleoside diphosphate kinase 2)
- Arf6 (ARF GTPase 6)
- Rheb (Ras homolog enriched in brain)
- Rhot1 (ras homolog family member T1)
- Rab27b (RAB27B, member RAS oncogene family)
- Ucp1 (uncoupling protein 1 (mitochondrial, proton carrier))
- Rab8a (RAB8A, member RAS oncogene family)
- Rhob (ras homolog family member B)
- Eif2b1 (eukaryotic translation initiation factor 2B, subunit alpha)
- Rab3b (RAB3B, member RAS oncogene family)
- Rap2c (RAP2C, member of RAS oncogene family)
- Prps1l3 (phosphoribosyl pyrophosphate synthetase 1-like 3)
- Ucp2 (uncoupling protein 2 (mitochondrial, proton carrier))
- Rab9b (RAB9B, member RAS oncogene family)
- Rab22a (RAB22A, member RAS oncogene family)
- Rab8b (RAB8B, member RAS oncogene family)
- Ran (RAN, member RAS oncogene family)
- Rap2a (RAS related protein 2a)
- Rab12 (RAB12, member RAS oncogene family)
- Rab11b (RAB11B, member RAS oncogene family)
- Nme1 (NME/NM23 nucleoside diphosphate kinase 1)
- Rab7 (RAB7, member RAS oncogene family)
- Rap2b (RAP2B, member of RAS oncogene family)
- Rab10 (RAB10, member RAS oncogene family)
- Rab9 (RAB9, member RAS oncogene family)
- Septin5 (septin 5)
- Rab40c (Rab40C, member RAS oncogene family)
- Arf1 (ARF GTPase 1)
- Gbp2 (guanylate binding protein 2)
- Arl2 (ADP-ribosylation factor-like 2)
- Pck1 (phosphoenolpyruvate carboxykinase 1, cytosolic)
- Srp54a (signal recognition particle 54A)
- Rab29 (RAB29, member RAS oncogene family)
- Dnm1 (dynamin 1)
- Rragd (Ras-related GTP binding D)
- Gnai1 (G protein subunit alpha i1)
- Suclg1 (succinate-CoA ligase, GDP-forming, alpha subunit)
- Rhoa (ras homolog family member A)
- Rasef (RAS and EF hand domain containing)
- Rras (RAS oncogene related)
- Rab4a (RAB4A, member RAS oncogene family)
- Rab14 (RAB14, member RAS oncogene family)
- Rala (Ras like proto-oncogene A)
- Prps2 (phosphoribosyl pyrophosphate synthetase 2)
- Nme3 (NME/NM23 nucleoside diphosphate kinase 3)
- Trim23 (tripartite motif-containing 23)
- Rab5c (RAB5C, member RAS oncogene family)
- Rab2a (RAB2A, member RAS oncogene family)
- Rap1b (RAS related protein 1b)
- Rab35 (RAB35, member RAS oncogene family)
- Gem (GTP binding protein overexpressed in skeletal muscle)
- Mief1 (mitochondrial elongation factor 1)
- 1700009N14Rik (RIKEN cDNA 1700009N14 gene)
- Suclg2 (succinate-Coenzyme A ligase, GDP-forming, beta subunit)
- Rab28 (RAB28, member RAS oncogene family)
- Dync1li1 (dynein cytoplasmic 1 light intermediate chain 1)
- Iigp1 (interferon inducible GTPase 1)

Gene set: GOMF_GDP_BINDING
GDP binding
Exact source: GO:0019003
